Organism: Bos taurus
Source: Gene Ontology annotations
Aspect: biological process
Evidence codes: IEA electronic annotation

Genes annotated directly (1):
- SLC35D1 (solute carrier family 35 member D1): involved in, IEA

GO term: UDP-glucuronate transmembrane transport
The directed movement of UDP-glucuronic acid into, out of or within a cell, or between cells, by means of some agent such as a transporter or pore. UDP-glucuronic acid is a substance composed of glucuronic acid in glycosidic linkage with uridine diphosphate.
Identifier: GO:0015787
Synonyms: UDP-glucuronic acid transmembrane transport
Parent terms: is a pyrimidine nucleotide-sugar transmembrane transport; is a carboxylic acid transmembrane transport
